# Wilms Tumor

Organism: Homo sapiens
Source: Comparative Toxicogenomics Database

Marker or mechanism genes (29):
- AMER1 (APC membrane recruitment protein 1): PMID 28825729
- ARID1A (AT-rich interaction domain 1A): PMID 28825729
- ASXL1 (ASXL transcriptional regulator 1): PMID 28825729
- BCOR (BCL6 corepressor): PMID 28825729
- BCORL1 (BCL6 corepressor like 1): PMID 28825729
- BRCA2 (BRCA2 DNA repair associated): OMIM 194070
- COL6A3 (collagen type VI alpha 3 chain): PMID 28825729
- CTNNB1 (catenin beta 1): PMID 21237236, 28825729
- DGCR8 (DGCR8 microprocessor complex subunit): PMID 28825729
- DICER1 (dicer 1, ribonuclease III): PMID 28825729
- DROSHA (drosha ribonuclease III): PMID 28825729
- GLIPR1 (GLI pathogenesis related 1): PMID 18030365
- GPC3 (glypican 3): OMIM 194070
- GPC4 (glypican 4): OMIM 194070
- H19 (H19 imprinted maternally expressed transcript): OMIM 194070
- IGF2 (insulin like growth factor 2): PMID 8252039
- MAP3K4 (mitogen-activated protein kinase kinase kinase 4): PMID 28825729
- MAX (MYC associated transcriptional regulator X): PMID 28825729
- MLLT1 (MLLT1 super elongation complex subunit): PMID 28825729
- MYCN (MYCN proto-oncogene, bHLH transcription factor): PMID 28825729
- NONO (non-POU domain containing octamer binding): PMID 28825729
- REST (RE1 silencing transcription factor): PMID 26551668
- SIX1 (SIX homeobox 1): PMID 28825729
- SIX2 (SIX homeobox 2): PMID 28825729
- TP53 (tumor protein p53): PMID 28825729
- TRIP13 (thyroid hormone receptor interactor 13): PMID 28553959
- VHL (von Hippel-Lindau tumor suppressor): PMID 11880179
- WT1 (WT1 transcription factor): PMID 15591903, 28825729
- XPO5 (exportin 5): PMID 28825729

Identifier: MESH:D009396
